# Conotruncal Defect

Organism: Homo sapiens
Source: Harmonizome dataset DisGeNET Gene-Disease Associations
Set type: disease
Association: gene-disease associations curated from genetic association studies
Measurement: genetic association by data aggregation from genome-wide association and other genetic association studies

A congenital malformation of the outflow tract of the heart. Conotruncal defects are thought to result from a disturbance of the outflow tract of the embryonic heart, and comprise truncus arteriosus, tetralogy of Fallot, interrupted aortic arch, transposition of the great arteries, and double outlet right ventricle. (Human Phenotype Ontology, HP_0001710)

Genes (46):
CHD7, CHDH, CITED2, CRKL, DHFR, EHMT1, EYA1, GATA4, GATA6, GCLC, GDF1, GLRX, GSR, GSTA3, GSTK1, GSTM3, HIRA, HPGDS, ISL1, KCNJ4, MED13L, MGST1, MTHFD1, MTHFR, MTR,
MTRR, NNMT, NOS3, NPPA, PTH, REC8, RFC1, SIX1, SLC19A1, SLC22A10, SLC50A1, SLCO6A1, TBX1, TBX2, TBX3, TCN2, TGFB1, TGFB2, TYMS, VEGFA, ZFPM2

Link: https://www.disgenet.org/browser/0/1/0/C1853238
